ZNF75A (zinc finger protein 75A) (part 2 of 2)
Homo sapiens, GTRD 20.06

Method: at least one ChIP-seq meta-cluster of the factor in the promoter, -1000 to +100 bp from the transcription start site

Bound genes, continued:
RPS25, MORN1, TSLIG3B, SMARCD2, ENSG00000271538, ENSG00000269307, TRMT6, EME1, SND1, ENSG00000254678, AC074044.1, SERPINI1, AAMP, EOLA2, CHPF2, ZKSCAN4, AGK, ENSG00000264545, GTPBP8, TOR4A, C12orf60, M6PR, ERCC3, BNIP2, PARS2,
NUCB1, RTF2, PDCD7, AP3S1, PPM1B, RPL37, TTC7A, CCDC174, METTL17, TRAPPC2B, PRPF19, RNU4-2, ENSG00000236269, TYW5, WDR35-DT, CWC22, ZRANB2, LINC01448, LINC01535, ZNF740, RWDD1, RECQL5, ZNF2, ABHD17B, ENSG00000279140,
SLC28A2-AS1, CSAG4, RRAS, TAB3, BSCL2, ZZZ3, ZFAND2A, CCDC157, FKBP3, RAB18, TRMT13, ZHX1-C8orf76, RRS1-DT, ENSG00000263809, GORAB, MRPS22, FRG1, ENO1, BRD8, CTDNEP1, TMEM59, AHCTF1, DHX36, USP32, ENSG00000279114,
UBR2, ENSG00000242073, NDOR1, ENSG00000251001, NOC2LP1, RPL19, CFAP298, SNORD48, RPL11, MANBAL, TMEM87A, HSPA9, TXN2, SZT2, BCDIN3D, ZNF408, CENPL, TOPBP1, ENSG00000226314, CCNL2, KLRG1, POLR3F, ABCB9, SMG5, FASTKD4,
SEC13, ENSG00000064489, ENSG00000232903, NSL1, THEM4, AP001267.1, EIF4E2, DARS2, AP5M1, RPL8, TM2D1, VTA1, MINCR, ERLEC1, TFCP2, ACOX3, ZSCAN9, THAP5, ERH, P4HB, MTPN, ENSG00000264772, ZNF420, MRPL44, PRDX5,
DDX31, STMP1, B9D1, NKIRAS1, ZNF112, ARID4A, SNRPB2, GRPEL2, VPS9D1, PYM1, ENSG00000262302, SELENOK, C16orf86, RPS6KC1, MAN1A2, ENSG00000276991, DMTF1, HNRNPD, LAS1L, ZNF134, LOC124900275, ENSG00000239969, LOH12CR2, MTRF1L, ZNF211,
KATNIP, PSMC1, PDZD11, EIF3D, ERI2, YWHAZ, ENSG00000272524, HIGD2A, KNTC1, RSBN1, RNPEP, LTN1, SRI, LINC00680, ZNF17, ARPC4-TTLL3, EDRF1-DT, MYO19, ERGIC3, SNRNP40, CCDC121, AC092119.3, YME1L1, PARPBP, RAB17-DT,
ARIH2, ERICH6, NDUFS3, PIGT, TTPAL, AC009309.1, ZSWIM8, RPL18A, PSME4, VCF2, ZNF230-DT, REXO1, KAT5, GEMIN6, RNU5E-6P, RGL2, MED10, DNAL4, PDAP1, CTR9, TTF1, AP000894.4, ANXA11, ZNF597, RRAGC-DT,
USP19, PDCD10, ZSCAN21, VDAC2, ENO1-AS1, TBC1D28, RBM10, CCDC150, ENSG00000268744, NLRP2, DAPK3, PSMB10, LYSET, YRDC, ZNF528-AS1, STX16, BECN1, MSH3, SLC35B1, SCARNA2, CHM, MTX2, RPS21-DT, ZNF578, ENSG00000267334,
TMEM43, GGA1, QPCTL, ARPP19, AC114956.1, COX17, TSLIG2, FHL3, SYNJ2BP, ZNF268, TRMT112, DLX4, CDC50A, TENT2, PSMG2, CNST, ARL5B, CRIPT, ZSWIM3, OPA1, DDX53, SLIRP, RPS19BP1, AC022364.1, USB1,
ZNF304, TATDN1, ZFP64, NOL7, SNRPB, DXO, ZNF552, C1QBP, UBXN1, ZDHHC21, PCNP, MAPK1IP1L, ENOX2, ENSG00000233937, DPCD, OXNAD1, AC233992.3, ANAPC15, PYROXD1, MINPP1, BUD31, NDUFS2, ASXL2, MRPL12, PRPF8,
RPS27, ENSG00000233352, EPS8, CSTF2, RPS11, CARS1, LYRM4, MBD1, SYNJ1, SAMD4B, SURF1, CNBD2, GON4L, KBTBD2, DIABLO, SNHG20, GTF2H3, DDX50, SCO1, ARF4, MIR6853, CHCHD2, CCDC152, UNC45A, NFE4,
QARS1, MARK3, PAFAH2, MIR4453HG, DHX38, AP4M1, INTS11, DDX5, SNRNP27, ENSG00000125514, SRP72, TIMM8A, SPPL2A, ENSG00000283590, MIR4664, BCAS2, ENO3, DNAAF4-CCPG1, LNP1, XRN2, ENSG00000262099, SSRP1, ENSG00000279901, NOL6, PRIM2,
POLR1B, PNO1, ZNF266, BABAM1, PPP1R11, HTD2, EFCAB6, LINC00652, NAA50, AK6, TTC23L, RPL26L1-AS1, MIR4999, TMED7-TICAM2, G6PC3, TFB2M, ORC4, GPATCH4, TRIM11, SDR42E1, ENSG00000283156, UTP15, NDUFA13, LOC127814295, POLR2K,
RPS7, MORN2, INTS5, BTF3, IDI1, ENKD1, SLC39A6, COX15, HDHD2, RWDD4, VMA21, ENSG00000235214, CALR3, ADGRL1-AS1, AP005329.3, ENSG00000256028, SERINC1, VPS11, PCCA, NXT1, MIR3913-1, MPDU1-AS1, ZNF576, DCTN1, HCCS,
DPM3, TSG101, NAA60, HSBP1, RBM48, ABHD17A, CDKL3, OGFOD2, SCAF1, SPRED2, ENSG00000166848, NFS1, HOMER2, ZNF84, ACVR2A, ZNF721, SPG11, ZNF34, ZNF283, CFAP57, FASTKD5, ENSG00000233806, SMUG1, SNHG10, EFHC1,
FOXD3-AS1, LYAR, SLC35A3, ENSG00000115239, STPG2, CYTH2, USP34, STPG1, ZNF213, ENSG00000271918, FBXL9P, MYL5, ASB6, RSL1D1, NEK9, ZNF669, RBM34, PAPOLA, PIGL, KCTD5, RLIM, ENSG00000255432, ZNF394, LOC124902280, MRPL54,
THAP2, AL356488.2, THBS4, PRKCSH, STX10, ANKRD24, EMC4, GFM1, INIP, TRMT44, HEATR1, DALRD3, INTS14, RARS2, DNAAF10, TUBGCP3, E2F6, STK4, ZNF417, ZNF654, PPIH, ZNF627, AL672277.1, INTS12, CLPTM1L,
FBXW11, DCAF16, MIR4519, TCEANC2, ZNF425, RSL24D1, NCDN, ARHGEF7, ALKBH4, GALNT8, NUP205, ENSG00000272869, ENSG00000228340, COA6-AS1, CDC37L1-DT, NBR2, IFI27L1, COPS7B, DET1, TTI1, UBXN6, EXOSC6, SEMA4C, CZIB-DT, ENSG00000245910,
AC034102.3, SLC25A17, MIMS1, ZNF684, TNRC6A, HS2ST1, MIS12, TERF2, GPR158, BORCS5, TSSC4, USPL1, NUBP1, TMEM184C, GOLGA1, WARS1, RNF6, JRK, QNG1, POLR2J4, EIF3H, SENP1, PEX3, SYAP1, ERI1,
SAP130, GATAD1, EIF3K, ZFAND2A-DT, WDR76, HEATR6, MTMR9, VTI1A, CARD8, SBDSP1, MTERF4, ENSG00000260735, PRSS27, ENSG00000227706, MIR3124, CHD2, ENSG00000188002, ZKSCAN3, GGA3, PSMB7, ZBTB37, ASXL1, TTC23, NDUFAF1, FRG1CP,
AC025187.1, GREB1, HDGF, AC006213.2, CENPP, GSPT1, ZNF143-AS1, ACP2, ENSG00000256566, LINC02008, OARD1, ARFIP2, RMND5B, TOR1AIP2, C8orf82, RPL24, TMEM79, RUSF1, RBSN, MYL12A, CCDC14, SF3B3, CLP1, ZNF799, MRPL52,
MAF1, ENSG00000279865, CUL7, MRPL43, TMEM218, ENSG00000254732, SMC6, GABPB1, POLDIP3, MBD5, CLINT1, ENSG00000235944, TIMM8B, NKAP, PNKD, RB1-DT, ZNF587, ZNF140, ARID4B, C11orf24, KCTD2, TIMM23B, SNORD60, ENSG00000111780, ZNF432,
SFTA2, DRG2, KRT10, ZNF558, WAC, BCS1L, ECD, CDK4, GCC2, LINC01056, AC118553.1, EXD2, SURF2, TFRC, HCCS-DT, LEMD3, ZSCAN16, PPAN-P2RY11, ENSG00000196826, PANK3, RNU7-27P, ENSG00000260219, GPR108, METTL2A, ZNF501,
ABCD1, FBXW7, SNAPIN, GPANK1, PDE6D, SDHAF1, MGAT2, SEC22B, ATAD1, GCC1, PPRC1, ENSG00000227775, ENSG00000268543, TMED8, LCDR, SETDB1, SF3B4, CACNA1A, PSMC2, ADK, ZNF850, MYBL1, PIK3R4, CFL1P1, MRPS31P5,
ZBTB9, ATP13A1, UQCRH, RBM8A, MLLT1, ENSG00000267477, UMPS, SRCAP-AS1, SLC75A1, SF3A1, BTAF1, SBDS, SLC39A9, TMEM230, TMUB2, RB1CC1, GATM, ENSG00000269693, PEX1, ENSG00000280161, IK, IFT20, ZNF622, SNX3, AC084018.1,
ZSCAN23, TAF12, SNORD15A, TMEM41B, ZNF26, TXNIP, ZC3H18, TRAPPC12, ENSG00000221990, LOC105274304, TMED1, AZIN1, DNASE1, ENSG00000237643, PANX1, NOC3L, SPIDR, DBNL, SDHD, ASAH1, UMAD1, METTL25B, ATP5F1E, NR1H2, AC244517.9,
AC025278.1, ENSG00000268163, MRPL58, BRD9, CLNS1A, XPOT, NELFE, OGG1, ENSG00000280277, PIDD1, VCPIP1, CAPN10, DIDO1, ANTXR1, HELQ, ENSG00000253603, DPM1, APEH, SCFD1, CEP164, GYS1, HUS1, WDR12, SLFN13, LYPD5,
RAP2C-AS1, LOC107986951, DPP8, LUC7L, MVB12A, DNAJB9, NDUFA2, FOXA3, PSMD13, TBC1D17, DDX55, THOC5, ALKBH3, AC010745.3, COG8, SRP54, ENSG00000260874, SMARCAD1, MRPL30, MORF4L2, ENSG00000246250, RPL36, IQGAP3, RFC3, ENSG00000272617,
GNL1, RNF34, ZNF841, ENSG00000259522, FEM1B, MTRF1, ZER1, BCAS3, WDR74, ZNF599, TOMM20, POLR2J3-UPK3BL2, RAD21, ETV4, ENSG00000279227, UTP6, ZNF12, STAM-DT, DPP9, VPS53, PAIP2, ZNF585B, UCKL1, YKT6, CFLAR,
TMEM203, ZNF320, MRPS21, ENSG00000236677, SPHK2, ULK4, LYSMD1, ENSG00000255508, ATPSCKMT, PDCD6IP, BYSL, TRMT2A, GTF3C4, ENSG00000275294, KIF4A, WDR55, PPAN, FAM218A, MTF1, OSER1-DT, FUBP3, EXOC5, DCUN1D5, SWT1, SEC61G-DT,
WDR5B-DT, NDUFB9, ENSG00000244879, MRPS5, MITD1, NME1, ANKHD1-DT, DPH3, CPAP, NHLRC3, ZNF91, LINC02434, OCIAD1, HIPK1-AS1, OSGEPL1, ENSG00000267827, MOB3A, RPL36A, MRPS18A, ZCCHC9, RNU12, SIRT3, ENSG00000283108, PICK1, CDC123,
BAG4, STRAP, DNAJB6, ENSG00000273154, ANKHD1, RPL39, NPIPB2, DDA1, LSM8, OSER1, CDC20, NSA2, NUDT22, SORT1, TMX2-CTNND1, PIN4, FAF2, ENSG00000267144, BCAP31, CD33, SASS6, CCDC90B, ATP5MK, ENSG00000247324, ELOF1,
DCLRE1B, AP4B1, TMEM234, MRPS7, EIF3M, OTUD7B, UBA5, ASB1, FANCM, SSR2, STAMBP, TRAPPC1, PIGM, UFM1, PHF23, TIMMDC1, POLG2, SNX14, UTP3, RPLP2, ZNF252P-AS1, INO80B, DPM2, ENSG00000283549, ADIPOR1,
NDUFC2-KCTD14, MRPS16, ZNF770, RGP1, EDRF1, AC008734.2, CNTROB, KIFC1, PGAM5, AC135178.4, ZNF407, MZF1, ZSCAN12, RPF1, STAT2, EIF2AK1, PKIB, ENSG00000268790, EME2, GDAP1, PARGP1, ADAP2, ENSG00000240790, ZNF512, CCDC82,
C17orf75, TIMM10, KIF14, SYMPK, URM1, PTGES2-DT, ATP5ME, RPS12, SCAP, DMTF1-AS1, KYAT1, GORAB-AS1, STYXL1, NEMP1, ZFAT, LOC100507250, TSR1, EIF2S1, PDIA4, PLGRKT, GUCD1, TCP1, MRPL27, TTC1, NDUFB6,
SF1, AP001160.3, THAP1, AC133552.5, NTMT1, NSUN6, RIOK3, RABGAP1, RNF44, RUSF1-DT, ECE2, TXNL4B, RNF185, LLPH-DT, USP11, ZNF790-AS1, LINC01703, SLC60A2-DT, ETF1, SMIM26, PSMD10, ENSG00000225880, NCBP1, DDX19A-DT, EDC4,
UQCC1, SUGT1, APTX, PEX7, MIR320A, KIF9, SBNO2, RPS27AP4, EIF2B2, TINF2, C19orf47, C17orf100, BIN3, AC025283.2, ZNF226, VMA12, EIF6, HJURP, RPL28, SPICE1, LOC105372480, PIBF1, PHB2, EBNA1BP2, ENSG00000215447,
ENSG00000223508, U2AF1L4, ELAC2, ZSCAN5A, MTHFD2L, SCAMP3, MED17, SEH1L, UBL7, PNISR, TRIP12, BAG1, COX16, ENSG00000242337, ENSG00000269476, NUF2, MRPS23, SPTY2D1, EMG1, RNVU1-27, TMEM179B, LIX1L-AS1, SART3, CENPQ, GPAA1,
PRKAA1, NDFIP2, MAPKAP1, RPS3A, XRCC4, ENSG00000236617, LINC00339, MRPS31, CAPZB, LINC01300, NSMCE1-DT, STAM2, NDUFC1, SAT1-DT, UBOX5, EMC7, DSTYK, TAF1C, AP2B1, SNORD54, ANKRD17, NBDY, DLST, CSPP1, AC103952.1,
NBR1, PIK3C3, SCARNA13, SPRYD3, ERICH6-AS1, BTNL12P, SHC1, VPS16, ZNF581, ENSG00000255517, EXD3, SNORD84, TIPRL, ANKS3, NDUFS7, WHR1, RAMAC, VPS39, SEMA4A, MTHFR, DNM1, THAP7, SHQ1, ZNF561-AS1, ENSG00000270149,
HPF1, MFAP3, ZNF829, PTK2B, TOMM22, MTG2, CYRIB, PMPCB, ZBTB43, ENSG00000278922, AL139288.1, UGDH, NUDCD3, AC112220.2, SOS1, ALYREF, SDCCAG8, CCDC15, ZNF787, VWA8, DCP1A, ARID3B, ZNF594, LINC00665, AGO3,
NDUFS1, TACC3, NSUN4, DNAJB14, RPL6, ENSG00000196605, RPL37A-DT, RAB11A, ANKRD33BP1, RPL34, LINC00528, PSMA6, CYBC1, ORC3, SLC20A2, NAT9, ATG4A, PAK1IP1, SNRNP200, DUSP6, ZNF252P, CCDC142, AP2S1, MRPL10, MCM8,
WDR90, AC026691.1, TRIM16L, THUMPD3, YJU2, LCMT2, DERL1, ANKRD17-DT, SLX4, TTC23L-AS1, TMX2, CXXC1, ENSG00000256950, ZNF646, PRPF3, ARHGEF12, TYW1B, POFUT2, AC008735.2, CSNK2B, USP38-DT, MKRN2, GCN1, SF3B2, LETM1,
CHMP2A, YIPF3, MDH1, NRDC, HIKESHI, ANKIB1, ZFP62, NIP7, TAF1B, SLU7, VIPAS39, ENSG00000267360, WEE2-AS1, DHX8, ENSG00000264920, COMMD3, ZNF7, CCT4, AL392046.1, SLC4A1AP, NOL11, ENSG00000245281, SNHG17, CUL4B, TMEM161B,
ZNF354B, CASP9, ZSCAN25, IPO4, ZNF19, ENSG00000259080, SEPTIN1, UGDH-AS1, ZNF213-AS1, SIN3A, NOL8, RPL35A, ENSG00000267858, PIK3CG, POLA1, RNU5E-1, PRPF18, ENSG00000247199, SRSF2, NUP85, ERCC6L2-AS1, ENSG00000231154, TSGA10, ZNF598, ROMO1,
ENSG00000271040, RBBP5, LOC100419928, EAF1, NCAPG, LOC105371773, UBA6-DT, ATP5F1C, ADAT1, POLRMT, ZNF544, WASF1, SNX29, PALB2, TAF13, FO704657.1, YIPF5, ENSG00000283142, MED6, ENTPD3-AS1, AMD1, SLC25A53, UBA52, MRPL28, SLC30A6,
ATG13, GTF2A2, TMEM167A, PSMD7-DT, HIBCH, TTC31, TEDC2, NUMA1, SRFBP1, IPPK, TARS2, ENSG00000232104, SETD6, FARS2, LRSAM1, PCBP2, MELK, U2AF2, ZNF84-DT, CAP1, TOGARAM1, TRPT1, HNRNPUL1, IPO7, ENSG00000272277,
ZNF623, GTF3C3, GPS2, PLEKHM3, SETD4, RPS18, LRRFIP2, TSLIG1, RRS1, SCAND3, LIG4, PSMF1, AC068831.6, ZNF396, CSAD, EFTUD2, ZWILCH, STK4-DT, APPL2, DERL2, WDR45, LLPH, POMP, RPL41, ZNF568,
SSBP1, SAP30BP, ZNF180, MCTS1, ENSG00000249673, BORCS8, FBXW2, CFL1, DSCC1, DNTTIP2, SRSF4, HAVCR2, WDR5B, AP3M1, EIF1, RPL37A, CDC40, RRP36, HIRA, ZNF302, AC100835.1, LOC124904695, PLD3, MIA3, DDX46,
HCP5, AC023347.1, ZNHIT2, ENSG00000271855, UBR4, CTTN, THY1, ZNF513, DPAGT1, OSBPL9P5, ENSG00000215237, ITGB1-DT, PLRG1, STK11IP, NXT2, CEBPZ, AL139035.1, NIPA2, TGIF2, MIGA1, APBA3, UBR1, ITFG2, ENSG00000274322, BBIP1,
SUGT1-DT, U2SURP, FIRRM, SMAD2, NKIRAS2, IL4R, ARMC7, PIH1D1, TEFM, PSMG3, NUP153, NDUFC2, RNASEH1-DT, ENSG00000258674, ZNF550, TMED7, HSPA5, Z93241.1, PSMD4, ENSG00000261071, C18orf32, ZNF772, SLC4A2, TBL1X, AHSA1,
RPL27, TIMM13, ARK2N, TMCO1, RPL34-DT, MACROH2A1, NAA20, SNORD13, GPATCH2, ENSG00000270024, OXA1L, ATP5MG, CARS2, BFAR, ARV1, KIF5C, BLCAP, RNA5SP284, PHF5A, SUCLG1, MRPL17, PPIL4, ENSG00000226864, ARHGEF37, ENSG00000272146,
RPL38, AL158835.2, CAGE1, SENP5, CCDC51, ASB16-AS1, KHDC4, HADHA, LINC00240, RTEL1, ALG13, TBC1D22A, WDR48, ICAM1, HNRNPC, SPAG8, BCAN-AS2, ZNF569, BDNF-AS, DPY19L3, CCDC9, CCDC71, PABPC1, ZNF79, C6orf89,
MRM2, SCAND3-AS1, KNSTRN, DPH7, LOC124903629, GTF3C1, ZNF529-AS1, TMX3, EMC8, ZNF384, HMGB1, CRTC2, ADSL, LINC01098, C2CD3, TBC1D15, ENSG00000176222, IER2, ASB8, RPS10-NUDT3, TBL3, PCED1A, DDX42, DUS1L, RPL13P5,
RPL30, AC103591.3, PSMD6, ALG2, GMPR2, PPP1R10, SEM1, PHF12, UBA2, NUTM1, VPS33B, DDX19A, MFSD11, ENSG00000235790, CTTNBP2NL, PAPSS1, AC245014.3, TMEM101, COPS2, ST13, RSPRY1, RNU6-1276P, TRMU, SUPT20H, DARS1-AS1,
AL133551.1, TSC2, SH3BP5L, RAD51AP1, ZNF850-DT, HNRNPA0, DHX33, RPS23, Z99774.1, SF3B6, LRWD1, PMS2P3, CIAO1, PFN1, VIRMA-DT, CZIB, UTP25, POLDIP2, ENSG00000271380, TRIM41, YAE1-DT, ENSG00000273155, AL031985.3, MRPS33, RIOK1,
SHPK, ZNF334, MRPL39, SDAD1, ST20-MTHFS, INTS4, COA6, PSMD12, MAP2K5, POLI, ZNF549, DIS3L2, LINC01168, ZNF256, MRPL53, ENSG00000259943, MCM10, DLGAP5, DDX39B, YY1, MFN1, SCYL2, ENSG00000273432, PLAA, RPA3,
RMDN1, EOLA2-DT, CDC37, MEMO1P4, SLX4IP, AHI1, GANC, SECISBP2, GAR1-DT, SLC25A14, PSMD7, RNGTT, ZNF101, MTTP, PDXK, ENSG00000278952, ENSG00000228201, SERINC4, HYCC2, PSMD14, WDR93, RPL4, MAGOH, VPS51, SLC25A44,
TRAPPC14, ZNF564, GTF2F1, SNRPD2, AC008764.6, GRM7, RALY, ZNF202, ZNF585A, PMS1, SMIM20, UBL7-DT, SMG8, RPS27A, ANKRD16, ENSG00000261002, PSCA, CSKMT, ENSG00000260101, ZNF736, PCSK6, AC120024.1, AP1B1, NOM1, FIBP,
PTPN1, CHEK2, MCAT, PDF, TPI1P2, ZNF22-AS1, SMIM15, METTL2B, RPP14, UBXN2B, ENSG00000261215, TRIP13, ZNF235, KLHL20, TMEM128, USP38, AP5Z1, RFC4, TADA3, DNAJB4, RAPGEF6, ELP2, ESCO2, GPATCH2L, CDCA5,
FANCD2, DNAAF4, RSRP1, ENSG00000188223, RAB5C, IFT22, NUDT5, SFSWAP, ZNF517, NDUFB7, GID8, LOC100996437, MRPS34, TM9SF3, EEFSEC, RPL26, TM9SF1, ENSG00000255292, TRAPPC6B, PTPN23, TIGD4, BTF3L4, RBM28, EEF1A1P23, MIR6781,
CHMP5, CLCN3, AK2, AP001432.1, GLI4, C6orf120, ZNF343, ZC3H10, NICN1, ENSG00000280187, RAC1, DZIP3, SDF2, ZNF460-AS1, RSRC2, EEF1B2, LRRC58, ABHD13, MRPL40, SNUPN, ZNF691-DT, ENSG00000279913, DEPDC5, PDCD11, CIAO2B,
FBXL6, CDC26, HEMK1, R3HCC1L, SEC23IP, WDR83OS, USE1, PLPP6, ZSCAN16-AS1, PES1, CCZ1, C12orf57, VPS13B, MCEE, DCAF4L2, LATS1, AL020996.1, ZCCHC7, DDOST, ACO2, GPN1, TIMM10B, PCBP1-AS1, SLC25A46, ENSG00000234352,
AL592295.4, AREL1, AC025766.1, TOP3A, INTS1, EXOC3, ENSG00000259130, MINDY3, PSEN1, METTL14, DCAF13, CLDN12, ZNF543, COQ3, ZNF398, ENSG00000214646, TTC41P, METTL13, SMG7-AS1, TRAIP, ZNF511-PRAP1, PPP6C, TTI2, ENSG00000255234, CACYBP,
COX6A1, FAM149B1, NDC1, DYNLT2, CYP4V2, ZNF606-AS1, ENSG00000277602, SMARCAD1-DT, EHMT1, CDH13-AS2, MED19, AC103808.3, ZNF263, IRF2BP1, ATXN2, ZNF606, GDAP2, DDX24, DCAF11, ENSG00000272172, NFATC2IP, SAP30L-AS1, ZNF225-AS1, UBXN8, ENSG00000228293,
ALG10B, ARFRP1, GON7, ZNF177, LYRM7, FMR1NB, LINC03052, SUPT4H1, ARPC5L, MOAP1, AC125494.1, ZNF653, ENSG00000252211, COX7C, TMBIM6, PADI2, DIS3, MDH2, AC027644.3, RPL23P8, UCHL5, GDF9, ZNF502, EFHB, ENSG00000230258,
RAP2C, NMNAT1, UBE2N, TOR1AIP1, NDFIP2-AS1, ENSG00000272647, ENSG00000181135, GTPBP4, COMMD2, ENSG00000248925, RNA5SP283, TOMM6, ITGB1BP1, THAP10, DNAJC7, AFG2A, TMEM115, PGBD4, BRAP, GOLGB1, NARS1, SF3A3, CHPF, SRGAP3, CRADD,
MANF, M1AP, SMIM19, TXNDC9, BCLAF1, AL109614.1, MTAP, ZNF773, GOSR2, DDX11-AS1, TMA16, PPHLN1, ENSG00000237298, TBP, NFYA, AC128709.1, UPF2, ERBB2, TRIM4, RAD1, SLF1, RAB40C, ZNF3, AKAP17A, COASY,
NPDC1, XPNPEP3, LOC124904154, PRPF40B, MIR4754, COQ9, YTHDF3, CDC37L1, ENSG00000269590, ENSG00000186448, IQCK, PRR14L, ERP44, AP3D1, RBM6, SACK1H, ENSG00000274430, RPSA, ZNF227, NME6, RPL12, COG3, ZGPAT, ABCD4, USP33,
BMS1P4, ZNF44, VWA8-AS1, HMGN4, ENSG00000254929, TDP1, NUP54, ENSG00000265342, STARD3, ZNF696, COPS7A, CDK7, HM13, NAXD, ENSG00000280671, LOC101928087, RPS21, ZNF586, AL034428.1, ENSG00000269054, TMEM68, ATP6V1G2, SNORA21, PARN, FEN1,
SLC9A8, PUM3, CDK11B, CIAPIN1, CNOT10, GFOD3P, MCTS2, MED8, ZCWPW2, TYW2, TMC4, ZNF232, NIPBL, NME7, POLM, WDPCP, MCM3AP, GPALPP1, CIPC, ZSCAN22, SLC52A2, SRA1, ZNF620, ENSG00000255073, MRPS18B,
EIF2A, COX7A2, SRSF3, RFXANK, VPS37B, MPLKIP, INCENP, VPS4B, RPL32P3, CRNKL1, RTTN, AP001412.1, AC093249.2, AC012615.1, RFC2, IQANK1, COX6B1, RIC8A, GPR155, INO80C, SLC30A6-DT, AC008572.1, SUDS3, RRN3, OSGEPL1-AS1,
ERCC6L2, SNHG21, POLR3D, NGDN, APMAP, SH2B1, ELK4, TOR1B, IPO8, GFM2, DLL1, SLC39A13, CFAP61, DLGAP4-AS1, LONP1, ZNF697, SAP30L, ZNF875, NUDCD1, PPP4C, ZNF230, BCKDHA, GIHCG, MUL1, PEX12,
NOL12, TUFM, ZNF200, PIGC, NPW, ZNF823, BACC1, PGGT1B, ZNF385D-AS1, N4BP2L2, AL160291.1
